GO term: box H/ACA snoRNP complex
Species: Sus scrofa
Database: Gene Ontology annotations
Description: A box H/ACA small nucleolar ribonucleoprotein complex located in the nucleolus that catalyzes pseudouridylation of ribosomal RNA residues. The complex is composed of four different core proteins that assemble onto a H/ACA guide RNA scaffold that identifies specific uridines in rRNA for modification during ribosome synthesis.
Identifier: GO:0031429
Synonyms: box H/ACA small nucleolar ribonucleoprotein complex; box H/ACA snoRNP pseudouridylase complex
Parent terms: is a box H/ACA RNP complex; is a nuclear protein-containing complex; is a catalytic complex; part of nucleolus
Aspect: cellular component
Evidence codes: IBA biological aspect of ancestor; IEA electronic annotation

Genes annotated directly: part of, IBA; IEA (5):
A0A287B0N5 DKC1 GAR1 NHP2 NOP10
